# MAP kinase phosphatase activity

Organism: Xenopus laevis
Source: Gene Ontology annotations
Aspect: molecular function
Evidence codes: IEA electronic annotation

Catalysis of the reaction: a phosphorylated MAP kinase + H2O = a MAP kinase + phosphate.

Genes annotated directly (3):
- dusp10.L (dual specificity phosphatase 10, gene 1 L homeolog): enables, IEA
- dusp10.S (dual specificity phosphatase 10, gene 1 S homeolog): enables, IEA
- dusp4.L (dual specificity phosphatase 4 L homeolog): enables, IEA

Further genes annotated to more specific terms (21):
dusp14.S, dusp1.L, dusp7.S, dusp1.S, dusp8.S, dusp5.S, dusp4.S, dusp9.S, dusp18.L, dusp8.L, dusp10.2.S, dusp16.S, dusp16.L, dusp10.2.L, dusp6.L, dusp5.L, dusp14.L, dusp9.L, dusp7.L, dusp6.S, dusp28.L

Identifier: GO:0033549
Synonyms: MAPK phosphatase activity
Parent terms: is a phosphoprotein phosphatase activity
Child terms with annotated genes: MAP kinase tyrosine/serine/threonine phosphatase activity (24)
